# ZNF286B (zinc finger protein 286B (pseudogene))

Organism: Homo sapiens
Source: ChEA3 tissue library, endocrine glands
Content: genes co-expressed with the factor in samples of this tissue

Co-expressed genes (300):
RP11-44D5.1, FAUP1, EIF5AP2, ST20, LRRC37A5P, RPL21P7, MTND6P4, RP11-613M5.2, KCP, GTPBP8, ODAD3, AP1S3, ZNF835, AP000281.1, RPL21P13, AGBL5, LRRN4CL, AC005251.3, POTEKP, PIH1D2, GPR37L1, AC009967.3, KRT42P, EEF1A1P6, TMC2,
CENPK, AC144530.1, BEST1, AC012454.4, EEF1A1P16, ZNG1F, RP5-1063M23.3, EEF1A1P9, ST18, PIP5KL1, RPL5P5, AP1M1, MTND4LP30, RPL10P15, CAPN12, FTH1P8, RP11-407P2.1, TDRD12, HMGN2P46, TMEM78, RPS15P5, DRAXIN, FTH1P1, TBR1, RPL23AP63,
CTD-3088G3.8, LHFPL5, RP11-586D19.1, FRG2, RP11-134K1.2, OR7D2, RP11-267J23.1, CEACAM5, AL645728.1, UBE2Q2P1, PAAF1, ARRB1, TTC19, EEF1AKMT3, OST4, TNFRSF10A, TUBB4AP1, NME1, NHEJ1, A2ML1, AC005154.7, LRTM1, KBTBD2, PKD1L2, AC090498.1,
RP11-179A10.2, TRAPPC4, DDX19A, MTND6P3, CTC-454I21.3, RP11-1348G14.1, ZNF558, PCDHB1, GTF2IP7, FBXL18, RP11-267J23.4, OR3B1P, RP11-157E21.3, MTCYBP5, ZFP64, RP11-730A19.5, BBS5, FRG2MP, OR4Q3, OR10J8P, RP11-506B6.5, RP11-344G13.2, MTND4LP20, OR4A9P, DUX4L13,
RP11-617O8.1, OR51V1, DEFB121, RP11-1137G4.5, KRTAP9-2, OR2G2, GAPDHP1, BNIP3P2, CTD-2345H1.1, RP11-323C15.1, RP11-321E2.11, ZNF554, DUSP21, KCNJ14, CLPTM1LP1, RP11-157E21.2, RP11-468N14.10, MTCYBP8, RP5-1068H6.1, RP11-378I6.3, EEF1A1P13, LRRC34P2, NDUFS5P6, RP11-432M8.10, RP11-662I13.1,
RP4-657M3.2, RP3-358H7.1, RP13-177J6.4, DUX4L25, GS1-54N10.1, NDUFA5P7, OR7A18P, OR9G1, RP13-644M16.2, UBQLN1P1, RP11-505K1.1, AC013442.1, RP11-583F24.6, IGLVV-66, OR6C71P, BRWD1P1, OR1A2, ARAFP3, RP11-48L13.1, MTCO3P1, RP11-384D10.1, OR5AP1P, RP11-702C7.2, KRTAP4-3, RP1-21P18.1,
CRPP1, RP13-177J6.3, VN1R31P, RP11-782E2.2, CARS1P1, IGKV3OR2-5, AP000648.3, RP11-33E15.1, APOOP2, AC092646.1, RFC5P1, OR5AC1, OR5W2, UGT2A3P7, RP11-2L13.1, OR11G1P, RP11-688D15.2, RP11-252O18.2, OR4K17, OR4K4P, RPL9P15, RP11-378N18.1, RP11-775E10.1, RP1-43O17.1, RP11-351E7.2,
LLPHP1, NR1H5P, AC106901.1, OR5D15P, MESTP2, RPL12P48, OR4C48P, XTBD1P3, GAPDHP53, OR5BN2P, MRGPRX4, RP11-25D10.1, RP5-937E21.1, RP11-715L17.1, AC011225.1, OR2AQ1P, RP1-209B9.2, RP11-753E22.2, RP11-758H6.1, RP5-884M20.4, RPL37P21, FAM90A6P, KRTAP9-8, MED28P5, MED6P1,
OR8H1, RP11-291O7.1, SOCS2P1, AC009965.1, CTD-2613O8.1, CTD-2057J6.1, RP11-322A17.3, OR52E3P, CTD-2533K21.3, RP11-385N17.3, RP11-421N10.1, RPSAP34, OR10U1P, BOD1P2, EIF4EBP2P1, OR4K16P, AC098817.5, RP11-598F17.2, UBE2V1P4, EXTL2P1, KRTAP15-1, RP11-589F4.2, TBC1D3P7, OR4Q2, RP11-179H18.8,
MARK2P10, OR4E1, OR5BL1P, AC018880.1, OR51N1P, RP6-166C19.14, ACTR6P1, RP1-169P22.2, AGGF1P9, RP11-432M8.1, OR4A42P, AC236040.1, OR5AS1, RP11-149P14.1, RP11-441A11.1, RP4-775C13.2, AC010468.3, RP11-1267H10.1, OR4C11, CYCSP44, MTCO3P4, RP11-348M3.6, RP11-485B17.12, RP11-75N20.2, RP11-796L2.1,
MSRB1P1, HMGN1P32, LLNLF-191E4.2, MTND2P25, MTND1P26, AC011753.6, PCNPP2, AC004987.10, AGGF1P7, RP11-529A4.16, RP1-202I21.3, TMEM183AP1, SSU72L3, OR7A11P, OR51H2P, ZCCHC13, RP11-313I2.8, KRTAP19-4, OR4C50P, HNRNPDLP3, FTLP18, AC005609.2, DEFB108D, OR5AC2, PAXBP1P1,
PGAM1P13, RCC2P2, RP1-300I2.3, RP11-167H9.1, RP11-350G8.4, RP11-402G3.6, RP11-402P6.6, RP11-432M8.14, RP13-34L8.7, RP13-359K18.1, SLC2A13P1, OR6C75, RARRES2P8, OR52A1, HLFP1, OR52A5, CIR1P3, AC005178.1, OR4D2, ADAM24P, RP11-500M10.1, IGLVIV-66-1, SAPCD2P2, RP11-684B20.1, IFNA17
